Organism: Homo sapiens
Source: Alliance of Genome Resources disease annotations
Evidence codes: IAGP association of genotype and phenotype

Associated genes (1):
- SP110 (SP110 nuclear body protein): implicated, IAGP

Disease: hepatic venoocclusive disease with immunodeficiency
A syndrome characterized by severe hypogammaglobulinemia, combined T and B cell immunodeficiency, absent lymph node germinal centers, absent tissue plasma cells, hepatic vascular occlusion, and fibrosis that has material basis in homozygous or compound heterozygous mutation in the SP110 gene on chromosome 2q37.1.
Identifier: DOID:0112254
Synonyms: Familial Veno-Occlusive Disease with Immunodeficiency; hepatic veno-occlusive disease-immunodeficiency syndrome; Hepatic Veno-Occlusive Disease with Immunodeficiency; Veno-Occlusive Disease and Immunodeficiency Syndrome; VODI
Parent terms: is a autosomal recessive disease; is a hepatic veno-occlusive disease; is a primary immunodeficiency disease
